amelogenesis imperfecta type 3B
Rattus norvegicus, Rat Genome Database disease ontology annotations

An amelogenesis imperfecta type 3 that is characterized by enamel that is reduced in mineral density and is thin, chipped, and absent in places and that has material basis in heterozygous mutation in the amelotin gene.

Identifier: DOID:0080243
Synonyms: AI3B; AMTN-RELATED CONDITION
Parent terms: is a autosomal dominant disease; is a amelogenesis imperfecta type 3
Evidence codes: ISO sequence orthology

Genes annotated directly (1):
- Amtn (amelotin): ISO from OMIM
